Pulmonary Contusion
Homo sapiens, Rat Genome Database disease ontology annotations

Traumatic injury to the lung, resulting in hemorrhage.

Identifier: DOID:9008414
Synonyms: lung contusion; lung contusions; pulmonary contusions
Parent terms: is a Lung Injury; is a Contusions
Evidence codes: ISO sequence orthology

Genes annotated directly (2):
- CCL2 (C-C motif chemokine ligand 2): ISO PMID:16044083
- IL6 (interleukin 6): ISO PMID:16044083
